Organism: Homo sapiens
Source: Harmonizome dataset HMDB Metabolites of Enzymes
Set type: metabolite
Association: protein-metabolite associations by manual literature curation
Measurement: association by literature curation

Genes (34):
APOA1, APOA4, APOA5, APOB, APOC3, APOE, CD36, CEL, CES1, CETP, CPT1A, CPT1B, CPT2, DGAT1, DGAT2, LIPA, LIPC, LIPE, LIPF, LIPG, LPL, MGLL, MOGAT1, MOGAT2, MOGAT3,
MTTP, P4HB, PLB1, PNLIP, PNLIPRP1, PNLIPRP2, PNPLA3, PNPLA4, SLC27A1

Gene set: TG(18:0/20:4(8Z,11Z,14Z,17Z)/20:3n6)
Link: http://www.hmdb.ca/metabolites/HMDB45358
